dUMP biosynthetic process
Candida parapsilosis CDC317, Gene Ontology annotations

The chemical reactions and pathways resulting in the formation of dUMP, deoxyuridine monophosphate (2'-deoxyuridine 5'-phosphate).

Identifier: GO:0006226
Synonyms: dUMP anabolism; dUMP biosynthesis; dUMP formation; dUMP synthesis
Parent terms: is a pyrimidine deoxyribonucleoside monophosphate biosynthetic process; is a pyrimidine deoxyribonucleotide biosynthetic process; is a dUMP metabolic process
Aspect: biological process
Evidence codes: IEA electronic annotation

Genes annotated directly (1):
- DUT1 (bifunctional dITP/dUTP diphosphatase): acts upstream of or within, IEA
